# Appendicitis

Organism: Homo sapiens
Source: Harmonizome dataset DISEASES Experimental Gene-Disease Association Evidence Scores 2025
Set type: disease
Association: gene-disease associations by integrating evidence from experimental studies
Measurement: genetic association by data aggregation from genome-wide association and other genetic association studies

A gastrointestinal system infectious disease that involves inflammation and infection of the appendix caused by the blockage of the lumen with a small, hard piece of stool, a foreign body or worms. Mucus backs up in the appendiceal lumen, causing bacteria that live inside the appendix to multiply. The infection has_symptom pain, in the upper abdomen initially and later in the lower abdomen, has_symptom nausea, has_symptom vomiting and has_symptom fever. (Human Disease Ontology, DOID_8337)

Genes (4):
NEDD4L, MALL, NPHP1, MTLN
